# double-strand break repair via break-induced replication

Organism: Homo sapiens
Source: Harmonizome dataset GO Biological Process Annotations 2023
Set type: biological process
Association: gene-biological process associations from curated gene annotations
Measurement: association by literature curation

The error-free repair of a double-strand break in DNA in which the centromere-proximal end of a broken chromosome searches for a homologous region in an intact chromosome. DNA synthesis initiates from the 3' end of the invading DNA strand, using the intact chromosome as the template, and progresses to the end of the chromosome. (Gene Ontology, GO_0000727)

Genes (12):
CDC45 CDC7 GINS2 GINS4 MCM2 MCM3 MCM4 MCM5 MCM6 MCM7 MCMDC2 MUS81

Link: http://amigo.geneontology.org/amigo/term/GO_0000727
